adult fruitless aDT4 neuron
Drosophila melanogaster, Alliance of Genome Resources curated wild-type expression

Adult fruitless neuron with its cell body located ventral lateral to the antennal lobe (Yu et al., 2010). It projects dorsally, via the mediolateral antennal lobe tract until reaching the fan-shaped body, before making a lateral dorsal turn (Yu et al., 2010). Neurites form web-like arborizations, likely to be axonal in the ipsi- and contralateral posterior superior medial protocerebrum (Yu et al., 2010).

Identifier: FBbt:00110539
Synonyms: aDT4 neuron; fru-aDT4
Parent terms: is a supraesophageal ganglion neuron; is a fruitless expressing neuron; is a adult CNS neuron

Genes expressed here (1):
- fru (fruitless): (adult stage, immunohistochemistry) PMID:24440391
